Set: Immunodeficiency due to MASP-2 deficiency ORPHA:331187
Species: Homo sapiens
Database: Enrichr library Orphanet Augmented 2021
Set type: genes associated with a disease
Resource: http://www.orphadata.org/

Genes (101):
ABCG5, ACADSB, ACSM2A, ACSM2B, ADH4, AGXT, AKR1D1, ALDH8A1, ANGPTL3, AP000347, APOA2, APOA5, APOC4, APOF, ARG1, ASPDH, BTAF1, C4BPB, C8A, CA5A, CALM2P2, CCL16, CCNT2, CFHR2, CFHR5,
CPB2, CPN2, CYP1A2, CYP2D6, CYP2E1, CYP3A4, CYP3A43, CYP3A7, CYP4A11, CYP4A22, DDX17, DIO1, DNHD1, EP400P1, F13B, F9, G6PC1, GPLD1, GPR75, GTF2IP12, HNRNPA1P49, HP, HRG, INHBC, ITIH1,
ITIH2, ITIH3, ITIH4, KRT17P8, LEAP2, LECT2, MAGOH2P, MASP2, MBL2, MST1, MYSM1, NBPF12, NKTR, NR2C2, NSUN6, OGT, ORM2, PCF11, PFN1P2, PHB1P9, PHKA2, PLG, PLGLB1, PLGLB2, PROZ,
RBM33, RDH16, RSKR, SEC31B, SEPSECS, SERPINA10, SERPINC1, SLC10A1, SLC13A5, SLC17A2, SLC22A7, SLC23A1, SLC25A47, SMG1, STAG3, STAG3L5P, SULT2A1, TAB3, TAT, TRIM66, TSSK3, TSSK4, UBAP1L, UPB1, USP24,
ZBTB37
